GO term: response to lead ion
Species: Rattus norvegicus
Database: Gene Ontology annotations
Description: Any process that results in a change in state or activity of a cell or an organism (in terms of movement, secretion, enzyme production, gene expression, etc.) as a result of a lead ion stimulus.
Identifier: GO:0010288
Parent terms: is a response to metal ion
Child terms with annotated genes: cellular response to lead ion (9)
Aspect: biological process
Evidence codes: IDA direct assay; IEA electronic annotation; IEP expression pattern; ISO sequence orthology

Genes annotated directly (48):
- Alad (aminolevulinate dehydratase): involved in, IEP PMID:16597373
- Alas2 (5'-aminolevulinate synthase 2): involved in, IEP PMID:16597373
- App (amyloid beta precursor protein): involved in, IEP PMID:16230335; IEP PMID:29908845
- Atp7a (ATPase copper transporting alpha): involved in, IEP PMID:25579025
- Bace1 (beta-secretase 1): involved in, IEP PMID:29908845
- Bcl2l1 (Bcl2-like 1): involved in, IEP PMID:17912701
- Becn1 (beclin 1): involved in, IEP PMID:22927075
- Cat (catalase): involved in, IEP PMID:15721881
- Cpox (coproporphyrinogen oxidase): involved in, IEP PMID:656697
- Crp (C-reactive protein): involved in, IEP PMID:21378372
- Cryaa (crystallin, alpha A): involved in, IEP PMID:15905016
- Cyp51 (cytochrome P450, family 51): involved in, IEP PMID:12111004
- Dnmt1 (DNA methyltransferase 1): involved in, IEP PMID:23246732
- Dnmt3a (DNA methyltransferase 3 alpha): involved in, IEP PMID:23246732
- Fech (ferrochelatase): involved in, IEP PMID:4065316
- Ftl1 (ferritin light chain 1): involved in, IEP PMID:19332663
- Gabra3 (gamma-aminobutyric acid type A receptor subunit alpha 3): involved in, IEP PMID:30137254
- Grin2a (glutamate ionotropic receptor NMDA type subunit 2A): involved in, IEP PMID:30137254; IEA
- Grin2b (glutamate ionotropic receptor NMDA type subunit 2B): involved in, IEP PMID:30137254; IEA
- Gstm1 (glutathione S-transferase mu 1): involved in, IEP PMID:9750042
- Hmbs (hydroxymethylbilane synthase): involved in, IEP PMID:16566714
- Hp (haptoglobin): involved in, IEP PMID:9082656
- Hsd17b3 (hydroxysteroid (17-beta) dehydrogenase 3): involved in, IEP PMID:19652923
- Hsd3b1 (hydroxy-delta-5-steroid dehydrogenase, 3 beta- and steroid delta-isomerase 1): involved in, IEP PMID:18972398
- Hsd3b2 (hydroxy-delta-5-steroid dehydrogenase, 3 beta- and steroid delta-isomerase 2): involved in, IEP PMID:18972398
- Lct (lactase): involved in, IDA PMID:16092086
- LOC100360087 (ferritin light chain 1-like): involved in, IEP PMID:19332663
- Map1lc3a (microtubule-associated protein 1 light chain 3 alpha): involved in, IEP PMID:22927075
- Mapt (microtubule-associated protein tau): involved in, IDA (occurs in dentate gyrus of hippocampal formation; causally upstream of synapse assembly; causally upstream of learning or memory) PMID:22387731
- Mecp2 (methyl CpG binding protein 2): involved in, IEP PMID:23246732
- Ncam1 (neural cell adhesion molecule 1): involved in, IDA PMID:18499259
- Nos1 (nitric oxide synthase 1): involved in, IEP PMID:19524414
- Nos3 (nitric oxide synthase 3): involved in, IEP PMID:17403586; IEP PMID:19524414
- Plscr1 (phospholipid scramblase 1): involved in, ISO
- Ppp1ca (protein phosphatase 1 catalytic subunit alpha): involved in, IDA (occurs in dentate gyrus of hippocampal formation; causally upstream of synapse assembly; causally upstream of learning or memory) PMID:22387731
- Ppp2ca (protein phosphatase 2 catalytic subunit alpha): involved in, IDA (occurs in dentate gyrus of hippocampal formation; causally upstream of synapse assembly; causally upstream of learning or memory) PMID:22387731
- Ppp2cb (protein phosphatase 2 catalytic subunit beta): involved in, IDA (occurs in dentate gyrus of hippocampal formation; causally upstream of synapse assembly; causally upstream of learning or memory) PMID:22387731
- Ppp5c (protein phosphatase 5, catalytic subunit): involved in, IDA (occurs in dentate gyrus of hippocampal formation; causally upstream of synapse assembly; causally upstream of learning or memory) PMID:22387731; IEP PMID:23134599
- Pth (parathyroid hormone): involved in, IEP PMID:23376407
- Qdpr (quinoid dihydropteridine reductase): involved in, IEP PMID:3815851
- Serpina1 (serpin family A member 1): involved in, IDA PMID:11392791
- Slc11a2 (solute carrier family 11 member 2): involved in, IEP PMID:19083094
- Slc34a1 (solute carrier family 34 member 1): involved in, IEA; ISO
- Slc6a1 (solute carrier family 6 member 1): involved in, IEP PMID:15149801
- Sparc (secreted protein acidic and cysteine rich): involved in, IEP PMID:1412468
- Srebf2 (sterol regulatory element binding transcription factor 2): involved in, IEP PMID:16705668
- Star (steroidogenic acute regulatory protein): involved in, IEP PMID:14514953
- Tf (transferrin): involved in, IEP PMID:23007736

Further genes annotated to more specific terms (5):
Anxa5 Cldn1 Hnrnpk Ptgs2 Ucp2
